GO term: interleukin-27-mediated signaling pathway
Species: Gallus gallus
Database: Gene Ontology annotations
Description: The series of molecular signals initiated by interleukin-27 binding to a receptor on the surface of a target cell, and ending with the regulation of a downstream cellular process, e.g. transcription.
Identifier: GO:0070106
Synonyms: IL-27-mediated signaling pathway; IL27RA/IL6ST signaling pathway; interleukin-27-mediated signalling pathway
Parent terms: is a cytokine-mediated signaling pathway
Aspect: biological process
Evidence codes: IBA biological aspect of ancestor; IEA electronic annotation

Genes annotated directly (3):
- IL6ST (interleukin 6 signal transducer): involved in, IEA
- OASL (2'-5'-oligoadenylate synthetase like): involved in, IBA
- STAT1 (signal transducer and activator of transcription 1): involved in, IEA
